# regulation of immune effector process

Organism: Homo sapiens
Source: Harmonizome dataset GO Biological Process Annotations 2023
Set type: biological process
Association: gene-biological process associations from curated gene annotations
Measurement: association by literature curation

Any process that modulates the frequency, rate, or extent of an immune effector process. (Gene Ontology, GO_0002697)

Genes (14):
C1QBP, C4BPA, C4BPB, CD55, CD59, CFH, CR1L, FCGR2B, HLA-DRA, HLA-DRB1, IRF4, PHB2, SUSD4, ZNF683

Link: http://amigo.geneontology.org/amigo/term/GO_0002697
